Organism: Mus musculus
Source: PanglaoDB
Organ: Brain
Germ layer: Ectoderm

Canonical markers (11):
- Slc47a1 (solute carrier family 47, member 1)
- Foxc1 (forkhead box C1)
- Ptgds (prostaglandin D2 synthase (brain))
- Pdgfra (platelet derived growth factor receptor, alpha polypeptide)
- Igfbp2 (insulin-like growth factor binding protein 2)
- Ccn3 (cellular communication network factor 3)
- Dcn (decorin)
- Nnat (neuronatin)
- Lum (lumican)
- Vtn (vitronectin)
- Il33 (interleukin 33)

Other markers (7):
Foxc2, Aldh1a2, Igf2, Bmp7, Zic1, Zic3, Alx4

Cell type: Meningeal cells
